DGIdb Drug Targets 2026
Organism: Homo sapiens
Source: Harmonizome
Sets of proteins targeted by drugs by data aggregation

CEACAM5 (YTTRIUM Y 90 LABETUZUMAB)
NPY5R, NPY2R ([LEU31,PRO34]NPY (PIG))
ITGAV (MK-0429)
SLC6A19 (INHIBITOR CB3)
MPL (AVATROMBOPAG MALEATE)
GUSB (VESTRONIDASE ALFA)
P2RY2 (DENUFOSOL TETRASODIUM)
OPRD1, OPRK1, OPRM1 (CODEINE PHOSPHATE)
GNRHR (GNRH II)
CCL2 (EMAPTICAP PEGOL)
TDP1, PTGS1, PTGS2, EHMT2 (BISMUTH SUBSALICYLATE; A bismuth salt of salicylic acid. (Chemical Entities of Biological Interest Ontology, CHEBI_261649))
ERBB2 (TIPIRACIL)
EHMT2 (SEROTONIN HYDROCHLORIDE)
CHRM3, CHRM5, CHRM4, CHRM1, CHRM2 (SOLIFENACIN)
ENPP2 (X-165)
TAS2R39, TAS2R14 (DATISCETIN)
PTH2R, PTH1R ([125I][NLE8,21,TYR34]PTH-(1-34)-NH2 (RAT))
F10 (SSR-126517E)
SCN10A, DRD3, DRD2 (TIAPRIDE)
TRPM7, OPRD1, OPRK1, OPRM1 (NALTRIBEN)
ICAM1 (ENLIMOMAB)
FKBP4, FKBP5 (COMPOUND 19B [PMID: 37058391])
SUCNR1 (COMPOUND 4C [PMID: 21571530])
CHRM5, CHRM4, CHRM2, CHRM3, CHRM1 (PIPERTRAMINE AMIDE)
TOP2A (FLUOROQUINOLONE)
GYPC (VARICELLA ZOSTER VIRUS ENVELOPE GLYCOPROTEIN E)
UTS2R (BIM 23127)
RXFP4 (INSL5 ANALOGUE 13)
IFNB1, IFNAR2, IFNAR1 (PEGINTERFERON BETA-1A)
TRPA1 (BENZYL BROMIDE; A member of the class of benzyl bromides that is toluene substituted on the alpha-carbon with bromine. (Chemical Entities of Biological Interest Ontology, CHEBI_59858))
